Organism: Homo sapiens
Source: ChEA3 tissue library, endocrine glands
Content: genes co-expressed with the factor in samples of this tissue

Co-expressed genes (300):
DUOXA1, SFTA3, DUOX1, RAPGEF3, RHPN1, CERS4, GOLGA8B, TMEM243, SLC25A29, PDE8B, SNX1, MUC15, RGL3, ZSCAN18, SALL1, PLPP3, PLXNB1, LMO3, ALS2CL, SCX, KRT18P13, GOLGA8A, VEGFA, NPNT, DRC11,
ARHGEF19, STXBP6, VSIG2, EPS8L1, FZD1, ST3GAL5, FBN3, EVPL, ENPP7P11, TPT1, WDR86, APLP2, NT5C2, ESAM, CNKSR1, HIRA, BMP7, SLCO2A1, HDAC1, KRTDAP, LCN12, PATZ1, KCNK5, EPHB6, CLDN3,
AQP1, TDRP, TG, TNFSF13, NAB2, RUSF1, DUOXA2, BDH2, ALKAL1, TSHR, GLCCI1, ZMAT1, CPE, VEGFC, ACOX2, PAK1, DCAF8, PDIA3, MNMIP1, GNAS, HOPX, ARVCF, LRRC75B, SSH3, CAMSAP3,
PBXIP1, KRT27, PGAP3, LTBP3, MYO15B, RNF146, C16orf89, ARHGEF17, LENG8, VAMP1, RHOBTB2, CDK5RAP3, S100A13, FBF1, RECQL5, GALNT12, KCNC3, MARCKSL1, CCDC187, SCN4B, MPZL2, ESYT3, ST3GAL1, FHIP1B, CELSR2,
BHLHE41, MMP15, CARNS1, VWA1, ORMDL3, MBD6, WDR6, CTA-246H3.8, PBX2, HHEX, KIF22, ECRG4, PAX8, RAB25, UBA7, SPRY1, PLVAP, RNF128, AC255361.1, USP20, RPL39P40, CLIC3, ABCA2, FSCN2, LTBP4,
APMAP, F11R, ANKS6, NPC2, RGS5, ERBB2, ENTREP1, TMEM125, RING1, FUCA1, NALF2, RASSF4, SLC22A17, EPCAM, SLC38A10, POGZ, ZNF300P1, CRIP2, HEY2, PAN2, HLA-DMB, PPP1R14C, GSTM2, SAT1, CTBP2,
EMC10, RP11-1348G14.6, BMF, CYTH2, EPOR, NRBP2, PKMP3, TMT1B, ARHGEF16, PRSS8, TPD52, DLL4, AC000095.9, ENDOU, RALY, AKT2, PPARD, PRR29, PTK2B, PABPC1L, PEBP4, DDX5, ATP4B, BCAM, GOLGA8N,
TMEM50B, GS1-124K5.10, NTRK2, OLFML2A, FOXE1, SLC20A2, IER2, ID4, OSBPL7, TPMT, DLG3, GGT1, GGTLC1, RRBP1, MXRA8, ARMCX2, ARHGAP27, PLXNA2, KLHL14, GOLGA8J, TRIB1, NYNRIN, SNX5, SPACA5, GRID1,
S100A1, PDIK1L, SEMA3F, BOC, FAAH, RIPK3, RGL2, NLRP1, SYTL1, GAL3ST3, LIPG, SPINT2, RP4-669P10.19, ACVR1, STIM1, SLC25A27, C1QTNF5, HGSNAT, UBTF, INHBB, ABAT, LGI3, B3GNT9, SLCO1C1, TMEM9B,
SRSF5, CDH5, EPM2AIP1, ELMO3, ZNF10, RP11-57G22.1, RAMP3, SH3BGRL2, KCTD10, SIX5, PPP1R21, CNDP2, KRTAP5-10, ASAH1, ST6GAL2, SMAD6, ABHD12, CD24, TRPC2, FYN, SPARCL1, JMJD7-PLA2G4B, AP1M2, TXNDC11, ARSD,
PODXL, LTBP2, ADGRG1, RFTN1, SEMA4A, HEG1, SDC2, IFT140, NHERF2, RBPMS, LBH, SNX25, CACNA1I, CLUHP3, DYNC2I2, SLC25A42, KRT18, IRF2BP2, TMC4, AQP4, UPF3A, ABO, PLS3, EGR1, MFSD6L,
ESRP2, SLC4A5, CLDN7, PTPRM, DOCK6, PRSS50, CRELD1, TMC6, ANO1, IGSF8, PKP4, TMED3, CYTH1, RBM5, CD34, STING1, TBCD, PRDM1, ECHDC2, COL16A1, RORC, MAP3K1, RAB11B, HNRNPUL2, GLT1D1

Transcription factor: NKX2-1 (NK2 homeobox 1)
